Set: 16318415-TableS1
Species: Homo sapiens
Database: Harmonizome dataset GeneSigDB Published Gene Signatures
Study: PMID:16318415
Link: http://genesigdb.org/genesigdb/signaturedetail.jsp?signatureId=16318415-TableS1
Set type: PubMedID
Association: gene-PubMedID associations by PubMedID of publication reporting gene signature
Measurement: association by data aggregation

Genes (231):
ZNF248 PODXL YPEL2 RERG STC1 BAG2 KLF2 RNASE4 ABLIM1 SLC1A3 NEBL GBP1 ZNF704 POLR1E APOLD1 ALDH3A2 TTLL7 CLTRN MASP1 SOX5 LGALS8 CDH8 ITGA6 TCF4 IRX3
AGL GRB10 MTARC2 TFAP2C CCDC198 CFHR1 FLT1 S1PR3 RELL1 PDK4 AFAP1L1 SUB1 TNFAIP8 MPZL2 IFITM1 PER2 NPR3 CTPS1 TDRP GM2A SIK3 IQCK HLA-DMA PANK1 ACSM2A
PRXL2A IRAG2 ACOT7 SORL1 CC2D2A KCNIP4 EHBP1 SGK1 UGT2B7 SGSM3 CRYBG1 ZNF189 BNIP3L HOXA4 IL33R EPAS1 VAV3 SCAND2P NADK HLF RAPGEF5 FAM13A ASAP1 GSTA4 NPL
RBM22 PLPP3 MTUS1 CYB5D1 MINDY3 ZNF395 SLCO3A1 CMBL PRPS2 NKAPD1 PECAM1 GAS2L3 ESM1 SRGAP2 SEMA6A GSKIP DENND11 FZD2 SLC7A5 ENPP2 CEPT1 NHSL1 LRP2 PCOLCE2 S100A4
NFIB CDKN1B ITGA2 NEDD9 PALMD SPRY1 FRMD3 SPINT2 OPTN ACAA2 PAG1 FGD5 HLA-DRB1 GNG11 PCSK6 SLC36A1 CPM ELMO1 LIFR ST8SIA4 LDAF1 CD83 VCAM1 MAML2 LOX
CCL4L2 FBXO25 SEPSECS NECTIN3 NREP FNBP1L GBP3 MEF2C MYO9A LDB2 GNAS SLC47A1 FAM110C PLCB1 EDNRB EDN1 SLC5A12 CENPE A1CF DIXDC1 NFIA AR HILPDA UBE3A SEL1L3
TTC39B SH3BGRL2 ANKRD44 AK4 ALPK2 CDH1 SORBS2 RGL1 ATXN7L1 PLGLB2 EGLN3 NSFL1C SYN3 ANKRD40 TMTC1 CPNE8 GPC6 TNFAIP6 TM7SF3 NEO1 CALD1 CD34 LRATD2 TFPI TGFBR3
LGALS2 CYP4V2 MID1 PPARGC1A VAMP8 GSTA2 L1CAM PLPBP IVNS1ABP TACC1 F2RL1 CYB5A PALM2AKAP2 ANK3 MECOM VEPH1 CD86 RGS5 CD52 ZC3H6 SYNPO CD36 TBC1D8B ENPP3 RHOBTB1
ALDH6A1 CDH13 UGT2B4 SH3YL1 NPTX2 TMTC2 IRF2BP2 PDE4DIP TAFAZZIN ARID5B PPP4R3A NCF1 DCBLD2 ARHGAP26 SYBU BCL2 TGFA POU5F1 RAB11FIP3 A2M ELP3 PFN2 HLA-DRB5 WDR41 NME2
EBF1 INSR AOX1 NTN4 DDAH1 FAM131C
